Organism: Homo sapiens
Source: miEAA, GO Annotations indirect mature

microRNAs (5):
hsa-miR-32-5p, hsa-miR-484, hsa-miR-615-3p, hsa-miR-92a-3p, hsa-miR-92b-3p

microRNA set: L-isoleucine transaminase activity (GO:0052656)
